microRNA set: Ptms
Species: Mus musculus
Database: miEAA, miRTarBase mature

microRNAs (1):
mmu-miR-34b-5p
